negative regulation of miRNA processing
Bos taurus, Gene Ontology annotations

Any process that stops, prevents or reduces the frequency, rate or extent of microRNA processing.

Identifier: GO:1903799
Synonyms: down regulation of gene silencing by miRNA, production of miRNAs; down regulation of microRNA-mediated gene silencing, production of microRNAs; down regulation of miRNA processing; down regulation of miRNA-mediated gene silencing, production of miRNAs; down regulation of production of microRNAs involved in gene silencing by microRNA; down regulation of production of miRNAs involved in gene silencing by miRNA
Parent terms: is a negative regulation of gene expression; is a negative regulation of miRNA-mediated gene silencing; is a regulation of miRNA processing
Regulates: negatively regulates miRNA processing
Child terms with annotated genes: negative regulation of pre-miRNA processing (1); negative regulation of primary miRNA processing (1)
Aspect: biological process
Evidence codes: IEA electronic annotation

Genes annotated directly (1):
- ZC3H10 (zinc finger CCCH-type containing 10): involved in, IEA

Further genes annotated to more specific terms (2):
- BCDIN3D (BCDIN3 domain containing RNA methyltransferase)
- STAT3 (signal transducer and activator of transcription 3)
